Organism: Gallus gallus
Source: Gene Ontology annotations
Aspect: biological process
Evidence codes: IBA biological aspect of ancestor; IEA electronic annotation

Genes annotated directly (1):
- RMI2 (RecQ mediated genome instability 2): involved in, IBA; IEA

Further genes annotated to more specific terms (53):
- RB1 (RB transcriptional corepressor 1)
- ZNF207 (zinc finger protein 207)
- CENPE (centromere protein E)
- ANAPC1 (anaphase promoting complex subunit 1)
- RIOK2 (RIO kinase 2)
- NSMCE2 (NSE2/MMS21 homolog, SMC5-SMC6 complex SUMO ligase)
- SPDL1 (spindle apparatus coiled-coil protein 1)
- USP44 (ubiquitin specific peptidase 44)
- ZW10 (zw10 kinetochore protein)
- DYNC1LI1 (dynein cytoplasmic 1 light intermediate chain 1)
- GEN1 (GEN1, Holliday junction 5' flap endonuclease)
- GSG2 (germ cell associated 2, haspin)
- ANAPC7 (anaphase promoting complex subunit 7)
- MOS (v-mos Moloney murine sarcoma viral oncogene homolog)
- KAT2B (lysine acetyltransferase 2B)
- SKA3 (spindle and kinetochore associated complex subunit 3)
- MAD2L1 (mitotic arrest deficient 2 like 1)
- CDC6 (cell division cycle 6)
- CUL3 (cullin 3)
- TACC3 (transforming acidic coiled-coil containing protein 3)
- TEX14 (testis expressed 14, intercellular bridge forming factor)
- CDC16 (cell division cycle 16)
- PLK1 (polo like kinase 1)
- MAPK15 (mitogen-activated protein kinase 15)
- BUB1 (BUB1 mitotic checkpoint serine/threonine kinase)
- KLHL22 (kelch like family member 22)
- TPR (translocated promoter region, nuclear basket protein)
- BECN1 (beclin 1)
- PRPF4B (pre-mRNA processing factor 4B)
- NDC80 (NDC80, kinetochore complex component)
- NUMA1 (nuclear mitotic apparatus protein 1)
- ANAPC2 (anaphase promoting complex subunit 2)
- ANAPC5 (anaphase promoting complex subunit 5)
- FBXO5 (F-box protein 5)
- BUB1B (BUB1 mitotic checkpoint serine/threonine kinase B)
- MAD2L1BP (MAD2L1 binding protein)
- HECW2 (HECT, C2 and WW domain containing E3 ubiquitin protein ligase 2)
- ANAPC4 (anaphase promoting complex subunit 4)
- HNRNPU (heterogeneous nuclear ribonucleoprotein U)
- TRIP13 (thyroid hormone receptor interactor 13)
- MAD1L1 (MAD1 mitotic arrest deficient like 1)
- TTK (TTK protein kinase)
- NEK6 (NIMA related kinase 6)
- CDC27 (cell division cycle 27)
- ATM (ATM serine/threonine kinase)
- RAD21 (RAD21 cohesin complex component)
- LCMT1 (leucine carboxyl methyltransferase 1)
- CDK5RAP2 (CDK5 regulatory subunit associated protein 2)
- ZWILCH (zwilch kinetochore protein)
- KNTC1 (kinetochore associated 1)
- CHFR (checkpoint with forkhead and ring finger domains)
- XRCC3 (X-ray repair cross complementing 3)
- CDC23 (cell division cycle 23)

GO term: regulation of sister chromatid segregation
Any process that modulates the frequency, rate or extent of sister chromatid segregation.
Identifier: GO:0033045
Parent terms: is a regulation of chromosome organization; is a regulation of chromosome segregation
Regulates: regulates sister chromatid segregation
Child terms with annotated genes: negative regulation of sister chromatid segregation (20); regulation of mitotic sister chromatid segregation (33); metaphase/anaphase transition of cell cycle (4); regulation of metaphase/anaphase transition of cell cycle (45)
